# nucleus of the inferior collicular brachium, caudal part

Organism: Mus musculus (genes given as human orthologs)
Source: Harmonizome dataset Allen Brain Atlas Adult Mouse Brain Tissue Gene Expression Profiles
Set type: tissue
Association: gene-tissue associations by differential expression of gene across tissues
Measurement: gene expression by in situ hybridization

High expression (1150):
EDNRA, GNAT1, ANAPC16, LTBP4, HPGD, COL4A6, IL2RA, P4HB, RAD9B, SHBG, RNASE12, STMND1, KHNYN, BMP2, SLC38A11, NEMP2, CASP4, COMMD1, SPIC, C11orf86, CPB2, SAMM50, TMEM64, HPSE, OR1M1,
ZNF35, GPR15, CES3, EDN1, C12orf57, CD14, MAD2L1BP, NSF, ADAM20, JRKL, CPA4, RPE65, PARP10, XDH, COMTD1, PFN4, PHAF1, PIAS2, FCGRT, RAB33A, SLC6A13, RBM41, FAM180A, PDCD2L, BCAS1,
RPS27L, CDH19, LIPK, PRG2, TRAPPC6A, OR3A3, NAA30, USP4, OR1J1, KRT36, CATSPERB, CSF2RA, GNA12, BMP5, ZNF627, ALDH1A2, SPATA21, DCAF6, NT5C2, CEP128, PRF1, B4GALT3, ZC3H7B, MOCS3, TSPAN8,
MICB, C1QC, IFI35, TNFSF15, SLC22A8, COL1A1, RAD51D, CFAP74, FPR2, RUMY1, TRIML1, BTBD7, COX17, COLEC12, TMEM240, TMEM221, VAMP7, TNFSF4, SCYL3, SEMA3F, ASIC3, OVCA2, TYW1, UGT3A1, FDX1,
NR1H3, CSRP3, KNL1, PIWIL4, ZNF711, COXFA4L3, S100A6, KCTD19, ARHGEF39, SEPTIN12, FITM1, IER5L, EFNA2, VEZF1, C1orf185, SERPINB13, MRGPRX1, OTUD6A, PRR23A, WDR44, HAUS3, PLD4, BLZF1, COPZ2, ANKRD53,
CLPSL2, MYLIP, ORMDL1, SUPT5H, NXNL2, RMP64, CKMT2, UBE2L6, C4orf36, GATA4, GRAMD2A, POP7, FAT4, ZFP36, SLC35D4, TMOD4, FBH1, LY6G6D, AIRIM, SMPDL3B, RHOH, PEX12, SERPINA12, RALBP1, SLC6A12,
BMP4, RNF111, TPM3, NMI, REG4, OR6F1, RNASE10, DKK1, LGALS4, SP6, SCAF11, BLOC1S5, AEBP1, ITGA11, SLC16A13, TXNDC8, ITGB7, HP, SPINT4, SLCO2A1, RNF141, CALHM5, CAPRIN2, SBF1, MARVELD1,
WNT3A, LRP4, ATP13A5, SLC13A4, ARSI, NOTCH3, ANGPTL3, AP1S3, MATN4, TYK2, UBD, TTC7A, BLOC1S4, SLC27A3, DHTKD1, RLIG1, C19orf18, MOS, OLFML3, MICALL2, LRRFIP1, ZIC3, PIGN, LYG1, CARD11,
THBS2, FBXW5, C16orf95, CYSRT1, MMP10, SLC30A1, LRRC39, KRT76, RPP40, FAM151B, MPPED2, TBC1D5, PRKAG3, INKA1, SLC30A8, C12orf56, PROS1, PRX, ZNF317, KLHL42, CEL, FHIT, MRC1, GASK1B, TBX4,
FIGNL1, NEUROD4, LRRC19, TNFRSF18, DIAPH3, PRPH2, RIGI, COL1A2, SCX, CCDC121, NAT8, TRIM71, VSTM4, JMY, IL24, LRMDA, STOML3, MMP21, RPL7, FSCN3, RARG, SNX4, NRL, YWHAG, LAMC1,
RNF122, AAMDC, NUFIP2, OR8H1, PP2D1, CENPU, PLAG1, TERF2IP, SEC14L3, TSGA10IP, ACE2, NKAIN3, AKAP3, LOC152586, TRIM6-TRIM34, MYO3B, P3H2, SLC26A11, ST8SIA6, MRRF, PNMA3, FGFBP3, SLC13A3, SPATA22, ZNF496,
CTRB2, PRSS58, NIM1K, MYADML2, COL13A1, CCR8, EPYC, MYF6, SERPINH1, AMN, MAD2L1, ACYP1, PRKN, FIBIN, RFT1, LDLRAP1, SPINT1, CNGA1, TXNDC2, PDCD1, MYL9, GXYLT1, MEI4, YBX3, TAOK2,
KDM3B, ITIH2, C16orf90, TNS3, LAPTM4A, SPAG4, OR5I1, FAM89A, MRC2, ZNF567, IL18BP, MST1, TCHHL1, FCER2, CA3, CCDC14, CAPS2, MYO1F, CCDC158, RTL4, EDEM3, ARHGAP30, PYGL, CTSE, KCTD13,
PARP12, KATNA1, FREY1, RNF8, NID1, MED1, OR13A1, CYB5R2, HDX, SERPINB4, TMEM52B, EEPD1, SMC2, CENPI, PRPF4, OR1L6, GRN, CYBA, ACTRT3, MBTD1, THBD, MUC5B, ACKR5, TAAR2, POLD1,
CALCRL, ISYNA1, KRT75, C1QTNF2, CAPN13, BARX1, VTN, SOCS4, PARP14, TLL1, RPL37, LY9, IKZF4, CAVIN1, MFNG, DOK2, ZNRF2, SLC12A7, FANCD2, NPHS2, SLC25A10, GJB6, HK3, LOC100129520, LCP2,
MMP27, ELL3, LAMC2, GATAD2A, SGK2, IL33R, OR13D1, ZDHHC16, CD3D, IL18R1, SEMA4C, RWDD4, GPR141, DESI1, PRELID2, KIF4A, PDXP, NCBP2, STK40, GULP1, SP110, CCDC166, ADAD1, EIF3L, MAP3K6,
BPGM, SUN5, RHBDL2, PDE3B, ADAMTSL4, STK33, EGFL8, FBXO24, C3, PTF1A, OXLD1, CD84, HNRNPM, NLRP12, CNOT6, ARL9, CFAP119, ACTL9, KPLCE, DPYS, FANCC, ARHGAP6, TCIM, PEAR1, SLAIN2,
CFL2, PDGFRA, A4GALT, BCL2L15, SPO11, UBL4B, SETDB1, FABP12, LRIG3, CFAP20DC, ITM2A, HUS1, TRAM1, KLB, TPX2, CCN2, PLAT, PMS2, SFRP5, VSX1, BFSP1, CCDC51, GDF2, TOE1, NR2E3,
SERPINB12, ZSWIM4, TBX19, LAMA1, NIPA2, WNT5B, SERPINE1, CD177, EIF2B1, GRTP1, ADGRD1, FOXD1, TMEM267, MYOC, CPED1, XPA, PGPEP1, TNFRSF1A, DPP3, APOA5, ITGA5, TGIF2, SLC34A2, AXDND1, SLC19A1,
CHST6, CHD1, BGN, SAR1A, PDCL, CAD, SLC34A3, HMGB4, EYA2, MPV17L2, CXCR5, TRNAU1AP, MMP28, PRMT6, ANGPT4, ZFYVE19, OR7A17, DUOXA2, TRIM68, ABCA12, NCBP3, POLQ, MYLK, DPY19L4, EEF1D,
CLDN17, ARG2, SYCP1, TTC21B, XCR1, CES4A, KLHL32, ENPP1, TXK, AMD1, PXMP4, ABCG8, DHRS1, PIGV, GPR65, IRGM, SPIDR, EFCAB9, TMEM82, CEMIP, MXRA8, PKHD1L1, TACC3, PYGB, ZNF691,
NPM3, DRAM2, GJB4, UBAC1, ITGB1, LRP5, LRRIQ3, MLLT6, THAP7, CSN3, ADGRF4, ARL1, CFH, FN1, GLI2, ZPLD1, CMBL, DUSP18, CSTF3, TAF3, OR51A7, GRIN1, TLR2, PTER, KIAA0825,
SLC16A9, AMDHD1, NDC80, CLEC12B, LIMS1, TINAGL1, ZNF174, FER1L5, TIFA, CHRNE, IL7, B3GALT1, ZNF397, LAMP2, ITGBL1, RBL2, DDX6, TBC1D12, DECR1, ANKRD22, VPS51, PRKAA2, SLC41A2, SYPL2, SENP2,
BTN2A2, FEN1, NMNAT1, NAA20, TEX13A, COL12A1, LGSN, OR2AG1, ATF4, SLC71A2, UVSSA, SLC6A20, SPARC, FRRS1, GFOD2, DNMT3B, METTL16, PPA2, ZDHHC6, DDX4, ALOX12, SOX14, TRMT44, ZNF583, KCNMB2,
P2RY12, LRRC25, GLDN, RAB21, OSER1, PPIF, GCM1, MEOX1, NHLRC2, CRELD2, CLIC4, VWF, LYPD5, EXOC3L4, CD300A, P2RX1, TSPOAP1, MYNN, ABCA9, NUDT14, DRC11, LPAR1, C15orf61, SHLD2, LRRC56,
KLRG2, UPP1, FBXL9P, SPG7, RSL24D1, ANKRD12, SHD, CLIC1, PUDP, SPP2, FGD6, DMRTB1, L3MBTL1, UACA, CNTNAP1, TOX, DCLRE1C, UQCC6, C16orf78, RPP25, AK3, F13B, BCLAF3, GBGT1, NQO2,
RRP9, YOD1, TXNDC16, CHRNA10, NCEH1, TBX22, RASL12, ARHGAP28, BTC, SPTA1, NXT2, PASK, C2CD4A, CCR1, TMT1B, TMPRSS11D, RORC, RIPOR3, SEPTIN14, ICAM2, PRSS22, CYB5D2, TMEM217, ZFYVE26, UCP1,
ENDOG, BBOF1, GPR39, LCA5L, TCF19, MITD1, DENND1C, RNASE9, TRMT13, PTGDS, CIP2A, PIP4P2, SLC7A11, IFI16, ZNF648, MNT, RNASE11, RNF216, WDR11, SH3BP2, IGFBP2, MFAP5, LYSET, MZT1, GALE,
MEX3A, KLHDC8B, SYTL3, CBLN2, PFAS, RBAK, SMIM1, NEUROD6, SLC7A2, MACC1, ARRDC5, PGD, DESI2, FCMR, RFX4, SLC43A1, TTLL1, SLC25A30, IFITM3, PALLD, RTN4IP1, CDH16, CYP4F22, STX19, ZIC5,
PCNX1, LCT, CECR2, NID2, MMP8, NEU4, CCN5, VSIG8, ACOT4, RAG2, MMUT, ANTXR2, BNC2, SIX3, HEPH, CREB5, CDC14B, LGALS3BP, GCNT2, CD163, TRIM7, RBM48, HYLS1, TIPARP, TKFC,
GJA1, CA9, SHMT2, BPTF, NIBAN2, GNGT2, SLMAP, ESAM, BPIFB6, ZNF787, RBPJL, PHF10, WNT5A, KCNA10, SPICE1, ANKRD9, CYP2C9, SLC16A7, ACAP1, CTSF, SLC25A20, ARPC5L, SDHAF3, MAGEE2, FAM174A,
PLA2G2D, ZKSCAN2, NUP160, FGFBP1, POF1B, ACTA2, PNPLA3, USP18, MYLK4, XRCC3, MET, PPP1R35, OS9, DRAXIN, SLC3A1, MAD2L2, TEX9, CSAD, TRPV2, EFEMP1, GOLT1B, CNNM3, RBP2, TEAD2, KRT79,
TICAM1, WRN, CATSPERD, UNC45B, PTPRE, MSN, GSAP, RANGAP1, CP, SRGAP1, AMZ1, ZSWIM6, ARHGEF6, GPX5, WDR73, IQCF5, RAG1, UBTD1, DTYMK, PINX1, MVP, FKBP7, TRIM8, TOGARAM1, ANKMY1,
CNDP1, OPALIN, MBOAT1, KIF27, OR2V2, SMCO2, CFAP184, CSHL1, NAALADL2, PARP3, E2F1, NINL, SMC4, GLIS1, KCNH2, TCF12, BCLAF1, GSTM5, MMP23B, FANCB, MTG2, PRR16, MSANTD1, GJB2, PPP4R3B,
SMG6, MYOM2, ASTL, MTR, SLC25A45, LAT, OR10C1, UBAP1, ALOXE3, VCAM1, SYCP2, PSME2, CCL20, JHY, TOP2A, ITGB2, PGM5, EXD1, RAI2, LYSMD4, RPF1, RENBP, GK5, CLRN1, ATP5MC1,
NYX, C1RL, PCDHGC4, WIPI1, FABP4, FOXH1, PCGF3, ELOA, IL31RA, DCHS1, KLF5, SLFN12L, PLCXD2, PKIB, R3HCC1L, MAB21L4, PHLDB2, ENG, PFKFB1, SIX1, ADAMTSL1, HS1BP3, SLC25A26, NBEAL2, CPSF4L,
RNASET2, XAF1, NR3C2, ARRDC3, DUS2, HIGD1C, C17orf58, TSNAXIP1, LCAT, NEU2, FAM90A1, SAMD11, C6orf120, SFTPC, KRT15, APOE, GCC1, FGFR3, TBL1X, PPIA, ATP4B, PLCG1, PTPN21, MGP, OR10S1,
CDCP1, ABRAXAS1, CFB, CNN1, CSNK1D, IRF7, TREX2, AHNAK, SPATA19, GP2, ACAD10, MTCL3, BRDT, FGF12, APOA2, CLIP2, GXYLT2, KIAA1614, RAB33B, OR5A1, EDNRB, GSC2, GGT7, PRPS1L1, CYTH4,
EGFL7, DENND6A, FZD5, SNAP23, IL10RA, ATP2C1, KIRREL1, RBBP5, LY86, HAUS7, NIBAN1, DRC5, WDSUB1, LCN12, PTPRB, F8, NEK6, FAM91A1, CNKSR1, C2, CHP2, MCOLN2, COL8A2, SAMD4A, SPSB1,
ZNF778, MTRF1L, SPAST, BMP6, ATP6V1C1, ATP1A4, PRKD3, OR4D5, CIITA, RASSF7, SCGB1A1, PGK1, EGFR, TRIM55, AP2M1, GPR3, REG1B, LTV1, ZIC2, TBPL2, NCDN, CDNF, SLAMF6, ALDH7A1, ARID5A,
ZNF282, OCA2, STPG4, LIMA1, OR51S1, HEPACAM2, TFAP2C, ANPEP, UNC13C, ACSF3, CNBD2, KRTCAP3, WDR81, C15orf40, GNG5, GBP6, MBD3L1, MMS22L, CA1, TEX55, ZMIZ1, PRDM11, MCUR1, ISLR, CDCA5,
SDR9C7, GABRG2, ADAMTSL5, TRA2B, BRPF3, PLCZ1, DSE, LCN2, CLEC12A, KISS1R, PTGIS, DUSP23, CSRP1, ZMIZ2, CTSC, ICOS, DDX20, CHST11, TMCO4, GATA6, INTS4, CLP1, KLF15, SCGB3A1, SLC27A1,
IL36R, TATDN2, MIEF2, CFAP95, ZBTB12, RPL12, MGAT4C, TSEN2, CERS2, PCOLCE, SLC16A3, NPHP1, HSPB6, THOC1, MYF5, ARHGAP5, TSPO2, BRSK1, SCRT2, AOAH, LARP7, DTD2, APOC4, INTS14, GON4L,
IRX4, FASTKD3, MDK, SGK1, TMEM91, RASAL3, PIGW, IL12RB2, DCLRE1A, TDRD9, SASH1, ECI1, KPNA4, ZNF518B, LAS1L, ATL3, TIRAP, LIPM, GPAA1, SNX5, GUCA2A, IFNGR1, NCF4, ZNF551, DMXL1,
MRPS24, REEP3, CXCR6, CCDC15, MAP2K2, CNPY1, NAGPA, FAM47A, ATP6V0A4, RAB5IF, RAB8B, GDF7, IGHMBP2, ZNF580, SYAP1, PRRG4, TIFAB, BST1, TIMP4, LILRA5, TCEAL9, IFNA4, RRH, DDX31, APOBEC4,
ZGPAT, TEK, TROAP, LAMA3, ULK1, CFP, FBXO16, SEMA6A, ITK, FKBP5, RNF135, SERPIND1, KCND1, SLC16A11, ADAM30, SUZ12, FMO3, MAPK7, IRX3, MBD5, ANKEF1, GPRC6A, RHPN1, DYRK1A, C3AR1

Low expression (454):
HS3ST2, NAGK, WDPCP, DACH2, LRRC34, HMGXB3, AP1AR, KRT14, C22orf23, METTL23, PCYT1B, TRPM5, SLC35D2, FSD2, CEP295NL, RAB5C, ACTL6A, SPRR1A, POLDIP3, LHFPL1, MIEN1, XIRP2, TRIM24, ARPC2, SPEF1,
EDEM1, DNAJB7, C8G, USP16, MYBL2, TMED3, PCDHB5, SELP, SLC25A31, DERL3, B3GAT3, LENEP, ZNF592, ONECUT2, EME1, BRD7, IRF8, TBC1D23, GNG10, FABP1, DNAJB4, SMIM5, ATG12, RBKS, ANKRD61,
RPP14, RIOX2, TAPT1, MORN3, GJA3, ANXA7, TSC2, LARS2, MOSPD2, LMAN2L, IFT140, NAB2, ABHD12B, KRT17, CPSF4, BRME1, CYB561D2, PPP1R2, DNAH6, KNOP1, SPTB, CEPT1, GIMAP4, ZNF142, PLAAT5,
TMPRSS7, WDR46, TRIM39, CAPN3, HYPK, PAK1IP1, SH3PXD2A, PTS, DPH7, TLX2, ZBTB21, PEMT, FILIP1, E4F1, NHEJ1, ACVR1, GPR75, HOXA2, MREG, ARL6, LY6G6C, FKBP11, ANKS3, LOC728763, WLS,
EXOG, FAM81B, BMP1, CMPK1, BRI3, FAM135A, LMX1B, CASC3, KRT84, PSMD13, CETN3, SYK, LSM3, BIRC5, PHF21B, MRPS23, PDIA2, CNOT2, MRPS28, CCL13, EPS8L1, COL2A1, DEPDC7, SLC30A5, CDKL1,
VMA22, VEPH1, CNTLN, PLA2G4F, MYCT1, TMEM62, OR13C8, FHAD1, MOSPD1, COLEC10, SUPT3H, PELI1, GYS1, TCP11L1, YTHDC1, NDUFA7, FPGS, ATOH8, C2orf42, MISO1, PLA2G2E, GAS2L1, CRX, SLC10A1, PPCDC,
INHBA, AQP1, TVP23B, DNAJB8, UTP25, COL9A1, SPRTN, ME2, ZNF879, FCF1, TOX4, C10orf88, ANKRD13D, LRRC8D, TRPM1, IBSP, CHST10, MRPL37, E2F7, LPCAT1, EIF2A, TAF1D, DRAM1, ARK2C, RPL35,
ZBTB40, CLEC16A, SULT1C2, METTL9, HSD17B10, PITPNM3, ING3, ADGRF1, BLTP3B, RIDA, FOSB, EIF2S1, PRDM4, EIF2B4, FUT4, ZNF488, THNSL2, MORC2, FABP3, SRR, GYG1, LYPD3, MARS2, MAP9, HAND1,
TRAF1, HPSE2, DUSP9, STX17, PGAP3, POLR3A, ASB9, TADA2B, EID2B, TLR8, PRLHR, BCORL1, TPH1, KLHL15, PHYKPL, SPCS2, IKBKG, TM7SF2, URI1, ASIC5, MIA2, CC2D1B, AEN, BDP1, PPM1J,
BORA, WNT8B, ANKRD6, TRMT11, SNRPD3, SYNJ2BP, HM13, MAGEB16, HUNK, ACSL4, FANK1, NPY2R, IFT22, CADPS2, PILRA, SLC24A4, ITFG2, ANAPC13, XCL1, TESK1, LTC4S, LSM10, ZNF672, PDCD6, MRPS18B,
TEAD4, ZC2HC1B, SLC22A3, TMCO6, TARM1, SLC31A1, CCDC178, AKR1B10, DHX29, UFSP1, PSMB6, GPR180, VCPKMT, SPMAP2, MSH2, TIGD4, NME2, GTF3A, H2AC15, APOC2, KNSTRN, ODAD3, GUCD1, PYCR2, GATAD1,
CAND2, CLK2, KLHDC9, SPOUT1, C1orf115, PIGF, MPHOSPH9, MALL, PCSK5, NCOR1, SMIM23, CDK15, METTL14, YAP1, RRAD, NTRK3, HOXB1, PURG, XKR5, DCT, EEF1E1, SURF4, RALA, GNB1L, PLXNA2,
GHRL, CDC20, CASS4, SHMT1, TIGD3, LYZL6, SRBD1, RNF19B, TYMP, HCRT, SLC38A7, KTI12, TGM5, BACE2, HCAR2, LRIT1, CRYBG2, TSR3, BTAF1, TONSL, SLC35F5, CHEK1, BCL3, TLR1, AAR2,
SLC39A2, KIF12, RPS6KA6, MSH5, LIN28B, LIN9, CELA2A, OSTC, MCTS1, BBS1, KRTCAP2, GPR62, HAUS4, METTL18, MORN1, FDXR, WNT8A, MIER3, CPVL, SLC10A4, PKP1, MACO1, GOLGA5, PTRH2, CDV3,
MAGEA11, CSPP1, CUL5, PARP4, TMEM196, PROK2, TBX2, SLC5A9, EML6, SIRT4, GUCY1B1, TRARG1, NOP9, ANKRD39, PTP4A2, ATG2A, TMTC2, IFT27, PTGER2, TECPR2, FNIP2, CEBPE, GALR2, IARS2, SLC17A2,
SPATA31G1, PRIMPOL, PID1, CDC73, ASB7, ATXN7L2, ALS2, NFAM1, APMAP, ATAD2B, CD300C, PEX6, HACD1, ZCWPW1, ZFP3, TMEM54, AGAP1, ELOVL7, SSH2, ENY2, SNX10, SALL3, DSC1, COQ8B, SPATA7,
SHPK, EHMT1, PTBP2, ELAVL1, MYRIP, SDHB, NUP210, EFNA5, SOX21, BHMT2, STRN3, TBC1D19, FCHSD1, CFAP69, DENND10, PARPBP, C11orf52, NPB, HMGCLL1, TEDC2, TRAF7, SNX13, NAT8B, DMRTA1, FRMPD4,
LSG1, ARHGAP15, SAR1B, DGUOK, GINS1, GPRIN2, TMEM38B, WWP2, STX3, ALKBH2, PIP5K1B, OXSR1, FNDC5, DNAJC16, GABRR2, TOR1A, RIPK3, PRELID3B, GNB3, THADA, LILRB3, TMC4, CASQ1, PRKAR2A, FAM76A,
DDX47, DLGAP5, MFN2, ZNF628
